Organism: Homo sapiens
Source: ENCORI (starBase), predicted sites supported by Argonaute CLIP-seq

Targets (467):
DYRK1B, SLC7A6, BTBD1, ARID2, BTG2, FLOT2, NLK, CALM3, ESPL1, FRMD4A, PAFAH1B1, GRWD1, CCND1, SLC52A2, UBR5, ARHGEF11, SLC25A3, GGA2, TNRC18, TXNRD1, TP53INP2, LPAR3, SLC35B2, PRRC1, ERRFI1,
ADD3, TP53RK, CSNK2A1, ANKRD11, ARHGAP35, DPYSL5, ACVR1B, CDC42BPA, CYB5B, PRDX2, ERBIN, RETREG3, DHX40, CSRNP2, PPP1R3B, CARMIL1, RDH10, SPAST, HSPG2, RPA1, DUS3L, EIF4E2, P2RX4, RPRD1A, C2orf68,
BCR, STARD4, ZDHHC9, TGOLN2, YTHDC2, MXRA7, DCAF8, SPATA2, MYLK, NAMPT, SLC7A5, COQ9, MXI1, PIK3R3, GATAD1, COL4A1, PI4K2B, NCBP3, NAA30, SAMD4A, RHOBTB3, LEPROTL1, ATXN1, NFIB, RGS3,
NECTIN1, DPH1, SPCS3, RAB3GAP1, SLC17A5, SEPTIN11, KNSTRN, TXLNA, PRKAA1, TCOF1, ZNF548, SNTB2, MMADHC, SLC16A1, CARM1, GPATCH8, SIDT2, OTUD4, KLC1, REST, SLC19A2, THAP2, CBX6, RC3H2, OVCA2,
DIMT1, HILPDA, THRAP3, POLR3H, ANKRD52, ANKS6, TCF4, EEIG2, TSPYL4, ANK2, VAPB, BSN, REEP4, ZNF236, MYORG, ARHGAP31, ACSL6, PIAS3, NMNAT1, PIK3R1, SIGMAR1, RAB3C, ARID4B, ZNF417, DIP2A,
PKP4, RASGRP1, CRIM1, NRIP3, ELK4, CEP170, LMAN1, GOLM2, AFP, TAF9B, RCOR1, ZNF420, NREP, CDC25B, ENTPD6, LOX, RBFOX2, TRAF3, NUP58, ZNF699, NR2F6, TKT, FBLIM1, DDN, SORL1,
ATG13, ZNF571, ZNF780A, ACTN4, MTHFR, RBM20, NES, SMYD5, ATXN1L, TNFAIP2, CSDE1, ARSJ, CELF2, VCAN, ZNF623, PPIL2, OTUD7B, CTDSP2, AXL, MON1B, RBPJ, CCDC50, AC009779.3, PBXIP1, ZMAT3,
KMT2C, SNRPB2, ZBTB20, PROSER3, BAHD1, LRRC20, DSEL, TNS3, IST1, LRBA, AC036214.3, RER1, EDRF1, CAP1, BAMBI, HMOX1, TNFRSF21, ELK3, PBRM1, PFKL, PLD1, ANKRD46, INTS4, PTCH1, LYSMD4,
GNAQ, SPHK1, HMGB3, DDHD2, BHLHE40, FLNA, ZNF302, MSI1, NEXMIF, DUSP3, MED13L, CENPX, CDV3, CHD2, SPARC, TAFA2, ZNF587, ABHD17B, DNAJB12, MEF2D, MAPRE1, KHDRBS1, DIP2B, POU2F2, LATS1,
SLC35E2B, CALU, KLHL18, NUDT21, EIF4A2, PAIP2B, GDI2, YOD1, DIAPH1, PLSCR1, AL139300.1, ZNF620, LMTK2, SPAG5, PMEPA1, USP3, ASF1B, KIFBP, DPYSL3, HNF4A, GDI1, POLR2J2, E2F1, CRKL, TBL1XR1,
POP7, CEP170B, GJC1, JCAD, BZW1, RAB31, SH3PXD2A, SGSH, SEH1L, VPS4B, MFN2, ZNF232, ZNRF1, ZNF419, GARRE1, SYNM, IGF2BP1, PHF19, ZNF35, QRICH1, TRIM3, ZNF304, RBM27, GMCL1, LRRC14,
VAT1, RRP15, EXOC7, SBNO1, ABCC5, C19orf12, ZDHHC23, SOX11, BAG5, PEAR1, ACTR1A, GNG12, IGF2, XPOT, PPP1R16B, PPP2CA, PRRC2C, ATF7, TMOD2, CCNT1, SCAMP5, RPS6KA3, ZNF17, LNPEP, ZNF573,
SH2B3, ZNF664, CELF1, TAF11, HOXB6, CD99L2, DENND11, PSMB5, ARF6, NDUFA10, RAP1B, CRYBG1, ACAT1, CTC1, HOXA9, BRPF3, FOXP1, THY1, PROM2, SUFU, CSRNP3, LONP2, ERO1A, COL6A1, SYNPO,
CCDC85C, CYLD, RSF1, DUSP18, PPTC7, ZNF134, ARHGEF3, LMAN2, EMP2, RNF38, ZDHHC20, YLPM1, ECH1, ABL1, MFSD1, MMP16, SAMD4B, RIMOC1, THRB, RPL39, TENM3, ZNF205, MAP3K21, MMS19, CAMSAP2,
TPD52, BACE2, CDH5, ARRDC4, CHD3, HIPK2, CHID1, SNIP1, GRAMD1B, CYFIP2, GRN, TMEM39B, PREB, SORBS3, SLIT1, ZC3H7B, VCPIP1, ZFP90, ZNF124, PRKCE, PDE1C, RPN1, NMT1, TFRC, ZNF551,
UBALD1, MAP3K2, PTAR1, GOLPH3, NPNT, ITPR3, ZEB2, VPS13C, ENAH, RPL35, NUS1, CNP, SMARCC1, PPP3CA, EARS2, KLHL29, ANTXR2, POLR1C, ZNF74, CACNA2D2, PSME3, TNPO1, DDB1, CCDC9B, CALD1,
ADGRL2, WDFY3, ZNF264, H2AZ2, DST, ZNF555, TOLLIP, WWC3, TMEM106C, SELENON, SFXN5, SNRNP70, PPM1B, JMY, UNC5A, QKI, SLC7A1, FOXK1, POLR1A, DYRK1A, LRRC41, LCOR, STIP1, TRAK1, OGFR,
RTN2, TIMM10B, DKC1, IP6K2, TULP4, CD2AP, IL6R, IDI1, TRAPPC1, CASC3, DERL2, AKT2, ZNF629, ZNF256, DENND6A, PTPRE, GRIN1, CANT1, HERPUD1, NTSR1, BICRA, ZIK1, CHST14, MRPS21, NUDT16,
SIK1, NOVA2, RNMT, MCM3AP, FCHO2, KPNA6, SOX9, CRCP, TRAM2, AC132217.2, ZNF584, STC1, ATP2B4, ZBTB5, STAU2, RMI2, SOX6

microRNA: hsa-miR-1245b-5p
